lethal - all die before end of larval stage (part 2 of 3)
Drosophila melanogaster, FlyBase phenotype annotations (phenotypic class, or the anatomical structure affected)

A phenotype of a population that is the death of all animals in that population at some stage or stages before the end of the larval stage.

Identifier: FBcv:0002002
Synonyms: lethal - all die before end of third instar larval stage
Parent terms: is a lethal - all die before end of prepupal stage
Child terms with annotated genes: lethal - all die before end of second instar larval stage (1334); lethal - all die during larval stage (80)
Aspect: phenotypic class
Further genes annotated only to more specific terms: 1130

Genes whose perturbation gives this phenotype, continued:
- E(w[a]): E(w<a>)<XP40> PMID:1706290; E(w<a>)<XP1> PMID:1706290; E(w<a>)<XP3> PMID:1706290
- l(3)SG93: l(3)SG93<1> (recessive) PMID:2498166
- shakB: shakB<22> (recessive) PMID:2499511; shakB<22> (recessive) PMID:2499512; shakB<6> (recessive) PMID:2499511
- His2Av: His2Av<810> (recessive) PMID:10390154; His2Av<810> (recessive) PMID:10385122; His2Av<KO>; 3 more
- Psi: Psi<v16> (recessive) PMID:11782446
- SERCA: SERCA<AS2> (recessive) PMID:10545110; SERCA<AO5> (recessive) PMID:10545110; SERCA<P2> (recessive) PMID:10545110; 12 more
- l(3)S008206b: l(3)S008206b<S008206b> (recessive) PMID:9409831
- Mipp2: Mipp2<G0050>; Mipp2<G0303>
- auk: auk<V106> (recessive) PMID:9755209; auk<V162> (recessive) PMID:9755209
- Baldspot (baldspot): Baldspot<02281> PMID:26214738
- l(3)67BDd: l(3)67BDd<1> PMID:3136051
- RpL15: RpL15<3> (recessive) PMID:11254125
- Lam: Lam<04643> (recessive) PMID:16209949; Lam<P> PMID:17565385
- Oda: Oda<lex47> (recessive) PMID:12072471
- fs(1)h: fs(1)h<h3> (recessive) PMID:2499512; fs(1)h<14> (recessive) PMID:2499512; fs(1)h<4> (recessive) PMID:18264999; 4 more
- l(1)17Cb: l(1)17Cb<1> (recessive) PMID:1551578
- Sln: Sln<D1> PMID:18838551
- ETH: ETH<25b> (recessive) PMID:11807040
- l(3)04629: l(3)04629<S000624b> (recessive) PMID:9409831
- Nsf2: Nsf2<11> (recessive) PMID:11333235; Nsf2<15> (recessive) PMID:11333235; Nsf2<102> (recessive) PMID:11333235; 4 more
- l(2)k07403: l(2)k07403<k07403> (recessive) PMID:9491068
- l(3)S063309: l(3)S063309<S063309> (recessive)
- l(4)102CDi: l(4)102CDi<1> (recessive); l(4)102CDi<1> (recessive) PMID:4208793; l(4)102CDi<3> (recessive) PMID:4208793; 3 more
- fcl: fcl<G26> (recessive) PMID:1551578
- msl-3: msl-3<1> (male) PMID:8288132; msl-3<MAK> (male) PMID:8288132
- l(1)VE807: l(1)VE807<1> (recessive) PMID:2499512
- Dap160: Dap160<Q218> (recessive) PMID:15260957; Dap160<Q24> (recessive) PMID:15260957; Dap160<Δ2> (recessive) PMID:15260956
- Hsf (Heat shock factor): Hsf<3> (recessive) PMID:9171358; Hsf<2> (recessive) PMID:9171358; Hsf<1> (recessive) PMID:9171358; 1 more
- l(3)97Da: l(3)97Da<1.17> PMID:8099708; l(3)97Da<D75> PMID:8099708; l(3)97Da<1.16> PMID:8099708; 3 more
- l(1)air4: l(1)air4<1> (recessive) PMID:1907895
- Gdi: Gdi<AF160> (recessive) PMID:11668674; Gdi<L319> (recessive) PMID:11668674; Gdi<N7-3> (recessive) PMID:11668674
- l(1)v451 (lethal (1) v451): l(1)v451<1> (maternal effect) PMID:6479445
- dwg: dwg<8> (recessive) PMID:4631596
- S(CycE[JP])3.3: S(CycE<JP>)3.3<34S3> (recessive) PMID:15454540
- EC666: EC666<EC666> PMID:16507586
- Mo25: Mo25<00274> (recessive) PMID:9549054; Mo25<00274> (recessive) PMID:15975907
- l(1)2Fc: l(1)2Fc<1> (recessive) PMID:6437900; l(1)2Fc<2> (recessive) PMID:6437900; l(1)2Fc<2> (recessive) PMID:2499512
- l(1)air14: l(1)air14<1> (recessive) PMID:1907895
- qm: qm<L14.4> (recessive) PMID:9611212
- Madm: Madm<3T4> PMID:20149264
- sph: sph<6> (recessive) PMID:2499511
- ltl: ltl<1> PMID:21266407; ltl<2> PMID:21266407
- Psc: Psc<Arp.1> (recessive) PMID:1905661
- Hsp83: Hsp83<13F3> (recessive) PMID:9155022
- jbug: jbug<unspecified> (recessive) PMID:9136017; jbug<2R-6> (recessive) PMID:9136017
- Sc2: Tecr<05634> PMID:19933170
- Gcn5: Gcn5<E333st> PMID:17967867
- Trxr1: Trxr1<Δ2> (recessive) PMID:11796729; Trxr1<Δ1> (recessive) PMID:11796729; Trxr1<Δ1> (recessive) PMID:11525742
- l(1)TK123: l(1)TK123<1> (recessive) PMID:1516819
- l(1)6Da (lethal (1) 6Da): l(1)6Da<1> (recessive) PMID:2499512
- l(3)R115: l(3)R115<1> (recessive) PMID:825718
- Ni-K: Ni-K<F200> (recessive) PMID:28306003
- Vha55 (Vacuolar H[+]-ATPase 55kD subunit): Vha55<2> (recessive) PMID:17248986; Vha55<S120813b> (recessive)
- Psn: Psn<S048015a> (recessive) PMID:9409831
- Rpt3: Rpt3<G0052>
- Myc: Myc<4> PMID:15128666
- CG14718: CG14718<KO> (recessive) PMID:39739532
- Atf3: Atf3<76> PMID:20023169; Atf3<1> (partially, recessive)
- lfl: lfl<8> (recessive) PMID:2499511; lfl<1> (recessive) PMID:2499511; lfl<8> (recessive) PMID:2499512
- Mtmr6: Mtmr6<Δ> (recessive) PMID:32915229
- l(1)10Bi: l(1)10Bi<1>
- l(1)1Eb: l(1)1Eb<4> (recessive) PMID:2499512
- plx: plx<Δ180> (recessive) PMID:8654926; plx<ΔF> (recessive) PMID:8654926
- Pgd: Pgd<n12> (recessive) PMID:3928431; Pgd<n1> (recessive) PMID:3928431; Pgd<n2> (recessive) PMID:3928431; 4 more
- l(3)S020802b: l(3)S020802b<S020802b> (recessive) PMID:9409831
- l(3)SG57 (lethal (3) SG57): l(3)SG57<1> (recessive) PMID:2498166
- Npc1b: Npc1b<151> (recessive) PMID:2499511; Npc1b<EC242> (recessive) PMID:2499511
- l(3)S044805: l(3)S044805<S044805> (recessive); l(3)S044805<S044805> (recessive) PMID:9409831
- l(3)SG23: l(3)SG23<1> (recessive) PMID:2498166
- Pka-C1: Pka-C1<B10> (recessive) PMID:8352940
- rept: rept<35> PMID:16087886; rept<35> (recessive) PMID:11080158
- l(1)10Eb: l(1)10Eb<1> (recessive) PMID:2499512; l(1)10Eb<1> PMID:6479445
- l(1)10Bj: l(1)10Bj<1>
- Archease: Archease<c01013> PMID:25961792
- CG6051: CG6051<1>
- Saysd1: Saysd1<ΔKRRK> PMID:36848233
- robl: robl<Z> (recessive) PMID:10402468
- PNUTS: PNUTS<13B> (recessive) PMID:40347473; PNUTS<13B> PMID:24204300; PNUTS<9B> PMID:24204300
- l(4)102CDc: l(4)102CDc<5> (recessive) PMID:4208793; l(4)102CDc<1> (recessive); l(4)102CDc<3> (recessive); 4 more
- stnA: stnA<11> (recessive) PMID:2499511; stnA<11> (recessive) PMID:2499512
- l(1)G0078 (lethal (1) G0078): l(1)G0078<G0078>
- Gug: Gug<j5A3> (recessive) PMID:11874908
- l(3)S126801: l(3)S126801<S126801> (recessive) PMID:9409831
- l(1)7Df: l(1)7Df<4> (recessive) PMID:2499512
- syd: syd<Z> (recessive) PMID:11106729
- osy: osy<ΔMiM18> PMID:31929524
- l(1)G0296: l(1)G0296<G0296>
- l(3)S084507b: l(3)S084507b<S084507b> (recessive) PMID:9409831
- Zw10: Zw10<3> (recessive) PMID:2499512
- l(1)2Da: l(1)2Da<2> PMID:6479445; l(1)2Da<2> (recessive) PMID:3928431; l(1)2Da<2> (recessive) PMID:2499512
- Marf: Marf<KO> PMID:26214738
- l(3)S125015b: l(3)S125015b<S125015b> (recessive) PMID:9409831
- l(1)7Aa: l(1)7Aa<2> (recessive) PMID:2499512
- Rab1: Rab1<e01287> PMID:28100664; Rab1<S147213> PMID:28100664
- IntS4: IntS4<G0095>
- sgll: sgll<KI.hPNPO.R95H> (recessive) PMID:35217610
- alpha-Spec: α-Spec<rg41> (recessive) PMID:8276898; α-Spec<rg41> (recessive) PMID:7822424; α-Spec<rg41> (recessive) PMID:9012516; 15 more
- CycA: CycA<S132916> (recessive) PMID:9409831; CycA<S054513> (recessive) PMID:9409831; CycA<S132916> (recessive) PMID:9409832; 1 more
- l(3)F51: l(3)F51<1> (recessive) PMID:108154
- sd: sd<9> PMID:1547938; sd<G0483>; sd<12> PMID:1547938; 6 more
- Ctr1A: Ctr1A<25> PMID:19856191
- Polr2A: Polr2A<1> (recessive) PMID:2499512
- l(3)S100806: l(3)S100806<S100806> (recessive)
- l(2)gd1: l(2)gd1<4> (recessive) PMID:7781886
- l(2)efl: l(2)efl<HR> PMID:34162956
- fry: fry<2> (recessive) PMID:11526084; fry<1> (recessive) PMID:11526084; fry<4> (recessive) PMID:11526084
- gpp: gpp<X> (recessive) PMID:15371351
- stg: stg<dd3> (recessive) PMID:8913753; stg<dd1> (recessive) PMID:8913753; stg<S089605a> (recessive) PMID:9409832; 3 more
- Khc: Khc<27> PMID:27512046
- l(3)S003220 (lethal (3) S003220): l(3)S003220<S024836> (recessive) PMID:9409831
- comm: comm<3> PMID:8785048; comm<5> PMID:8785048
- l(3)S103705b: l(3)S103705b<S103705b> (recessive) PMID:9409831
- lawc: lawc<EF520> (recessive) PMID:10388823
- l(1)dd3: l(1)dd3<1> (recessive) PMID:2498166
- Hsc70-4: Hsc70-4<Δ356> (recessive) PMID:11395008; Hsc70-4<54.1> (recessive) PMID:11274417; Hsc70-4<Δ16> (recessive) PMID:11395008; 4 more
- Scim25: Scim25<1> (recessive) PMID:11290718
- l(1)2Bn: l(1)2Bn<5> (recessive) PMID:2499512
- l(3)04449: l(3)04449<S070815> (recessive) PMID:9409831
- l(3)S049701: l(3)S049701<S049706> (recessive) PMID:9409831; l(3)S049701<S049701> (recessive)
- l(3)99Fa: l(3)99Fa<P1003>
- Cdk8: Cdk8<K185> (recessive) PMID:17290221
- l(3)67Ad: l(3)67Ad<2> (recessive) PMID:3136051
- Vps16A: Vps16A<FUD> PMID:24554766
- fng: fng<80> (recessive) PMID:9247339
- l(3)S052908a (lethal (3) S052908a): l(3)S052908a<S052908a> (recessive) PMID:9409831; l(3)S052908a<S052908a> (recessive) PMID:9409832
- l(1)10Ce: l(1)10Ce<5> (maternal effect) PMID:6479445; l(1)10Ce<5> (recessive) PMID:2499512
- soba: soba<5a1> (recessive) PMID:7498742
- mdm: mdm<1> (recessive) PMID:2498166
- Hibch (3-hydroxyisobutyryl-CoA hydrolase): Hibch<mu6> PMID:40056416; Hibch<mu4> PMID:40056416
- l(1)G0113: l(1)G0113<G0113>
- Ant2 (Adenine nucleotide translocase 2): Ant2<G0247> (recessive)
- l(2)60Db: l(2)60Db<A163> (recessive) PMID:2127581
- l(1)10Fa: l(1)10Fa<6> (recessive) PMID:2499512
- l(3)S129310b: l(3)S129310b<S129310b> (recessive)
- l(3)S059813: l(3)S059813<S059813> (recessive)
- ct: ct<L39> (recessive) PMID:8375652; ct<K> (recessive) PMID:1821846
- l(3)SG84: l(3)SG84<1> (recessive) PMID:2498166
- l(3)S099801b: l(3)S099801b<S099801b> (recessive) PMID:9409831
- l(2)60Ca: l(2)60Ca<C21> (recessive) PMID:2127581; l(2)60Ca<A398> (recessive) PMID:2127581
- Pdp1: Pdp1<P205> (recessive) PMID:16313897
- sd-14 (sd-14): sd-14<9> (recessive) PMID:14504225
- cana: cana<k07716> (recessive) PMID:10893249
- mof (males absent on the first): mof<2> (germline clone, maternal effect) PMID:30530664; mof<2> (male limited) PMID:30530664
- l(3)F13: l(3)F13<1> (recessive) PMID:108154
- l(1)3Bc: l(1)3Bc<2> (recessive) PMID:2499512; l(1)3Bc<3> (recessive) PMID:4631596; l(1)3Bc<2> (recessive) PMID:4631596
- l(3)67BDh: l(3)67BDh<1> PMID:3136051
- l(3)67BDc: l(3)67BDc<1> PMID:3136051
- pasha: pasha<KO> (recessive) PMID:19047376
- bonsai: bonsai<k08322> (partially, recessive) PMID:10225996
- ppl: ppl<06913>; ppl<00217> (recessive) PMID:10556053; ppl<1> (recessive) PMID:10556053; 2 more
- l(1)ds9: l(1)ds9<1> (recessive) PMID:2498166
- fl(2)d: fl(2)d<1> (partially, recessive, heat sensitive) PMID:1551580; fl(2)d<2> (recessive) PMID:1551580
- mora (morgana): mora<c02881> PMID:20230755
- PIG-Q: PIG-Q<9e2-10> (recessive) PMID:8244005
- l(2)45Ae: l(2)45Ae<2> PMID:10732682; l(2)45Ae<1> PMID:10732682
- l(3)3450-D: l(3)3450-D<C2> (recessive)
- Vps45: Vps45<JJ2> (recessive) PMID:18685079; Vps45<GG11> (recessive) PMID:18685079
- Nacalpha: Nacα<04329> (recessive) PMID:8978055
- l(1)TK404: l(1)TK404<1> (recessive) PMID:1516819
- l(3)S122211: l(3)S122211<S122211> (recessive); l(3)S122211<S122211> (recessive) PMID:9409831
- Spc25: Spc25<c00064> (recessive) PMID:17333235
- l(1)ml: l(1)ml<1> (recessive) PMID:2499512; l(1)ml<1> (maternal effect) PMID:6479445
- Abd-B: Abd-B<Uab-1> (recessive) PMID:3678820; Abd-B<iab9-tuh-3> (recessive) PMID:3678820; Abd-B<iab8-Plac159Δ> (homeotic, recessive) PMID:7828822; 1 more
- l(1)10Bb: l(1)10Bb<4> (recessive) PMID:2499512
- l(2)k08225 (lethal (2) k08225): l(2)k08225<k08225> PMID:8224829
- rasp: rasp<m47> (recessive) PMID:2498166
- pzg: pzg<66> (recessive) PMID:21385730
- hyd: hyd<1> (recessive) PMID:2498166; hyd<36> (heat sensitive) PMID:7958417; hyd<1> (recessive, heat sensitive) PMID:402295; 1 more
- l(3)SG46: l(3)SG46<1> (recessive) PMID:2498166
- l(3)SzB90Cm: l(3)SzB90Cm<S059213> (recessive) PMID:9409831; l(3)SzB90Cm<S059213> (recessive)
- l(1)1Ad: l(1)1Ad<4> (recessive) PMID:2499512
- l(3)mbn: l(3)mbn<1> (recessive)
- l(3)S028830: l(3)S028830<S028830> (recessive)
- HisRS: HisRS<G0165>
- Kdm2: Kdm2<f02828> PMID:25016215
- l(1)G0011: l(1)G0011<G0011>
- l(3)hem: l(3)hem<1> (recessive)
- tko: tko<1> (recessive) PMID:2499512; tko<k11>; tko<k11> (recessive) PMID:4631596; 1 more
- l(4)102ABi: l(4)102ABi<1> (recessive) PMID:4208793; l(4)102ABi<1> (recessive); l(4)102ABi<2> (recessive); 1 more
- CtBP: CtBP<87De-10> PMID:20730908; CtBP<03463> PMID:20730908; CtBP<S025616> (recessive) PMID:9409831
- l(1)2Fd: l(1)2Fd<23> (recessive) PMID:6437900; l(1)2Fd<19> (recessive) PMID:6437900; l(1)2Fd<1> (recessive) PMID:2499512; 1 more
- mEFG1: mEFG1<Del-EY1> (recessive) PMID:21364917
- slmb: slmb<8> (recessive) PMID:10781936; slmb<26> (recessive) PMID:10781936
- spag: spag<k12101> (recessive) PMID:9491068
- l(1)G0279: l(1)G0279<G0279>
- l(3)S023825: l(3)S023825<S023825> (recessive); l(3)S023825<S042824> (recessive) PMID:9409831; l(3)S023825<S023816> (recessive); 7 more
- l(1)G0289: l(1)G0289<G0289>
- CrebB: CrebB<S162> (recessive); CrebB<S162> (recessive) PMID:1551578
- msl-2: msl-2<1> (male) PMID:8288132
- l(1)10Bn: l(1)10Bn<1> (recessive) PMID:2498166
- Paip1: Paip1<BG00665> PMID:24931409
- l(3)67BDl: l(3)67BDl<1> PMID:3136051
- rtet: rtet<07086> (recessive) PMID:8978055
- Atx2: Atx2<X1> (recessive) PMID:12524342; Atx2<X2> (recessive) PMID:12524342
- nab: nab<G26> (recessive) PMID:12508226; nab<e310> (recessive) PMID:12508226; nab<NP3537> (recessive) PMID:17428824
- Mms19: Mms19<EY00797> PMID:29361561
- l(1)2Fb: l(1)2Fb<3> (recessive) PMID:6437900; l(1)2Fb<1> (recessive) PMID:6437900; l(1)2Fb<5> (recessive) PMID:2499512; 1 more
- mod(mdg4): mod(mdg4)<02> (recessive) PMID:10790390; mod(mdg4)<L3101> (recessive) PMID:11973303; mod(mdg4)<neo129> (recessive) PMID:11973303; 2 more
- Traf4 (TNF-receptor-associated factor 4): Traf4<ex1> PMID:14585960
- l(3)S119307b: l(3)S119307b<S133705> (recessive) PMID:9409831
- Phb1: Phb1<10> (recessive) PMID:3118145; Phb1<14> (recessive) PMID:3118145; Phb1<7> (recessive) PMID:3118145
- l(3)68Ad: l(3)68Ad<1> (recessive) PMID:3082712
- l(3)S133610: l(3)S133610<S133610> (recessive)
- ras (raspberry): ras<G0474>; ras<l8> (recessive) PMID:2499512; ras<G0002>; 5 more
- drpr: drpr<EP522> PMID:12765609
- l(1)G0302: l(1)G0302<G0302>
- Scim24: Scim24<1> (recessive) PMID:11290718
- l(3)S139101: l(3)S139101<S139101> (recessive) PMID:9409831
- RpL10Ab: RpL10Ab<CB02653> PMID:21726559; RpL10Ab<c03865> PMID:21726559; RpL10Ab<KG09231> PMID:21726559
- lwr: lwr<13> (recessive); lwr<4-3> PMID:15882582; lwr<5> PMID:15882582
- l(1)3Bf: l(1)3Bf<6> (recessive) PMID:4631596; l(1)3Bf<5> (recessive) PMID:4631596; l(1)3Bf<5> (recessive) PMID:2499512; 1 more
- Ns3: Ns3<VE795> PMID:6479445; Ns3<A60> (recessive) PMID:2499512
- SNF4Agamma (SNF4/AMP-activated protein kinase gamma subunit): SNF4Aγ<S012719> (recessive) PMID:9409831; SNF4Aγ<S005042> (recessive) PMID:9409831
- eIF4E1: eIF4E1<S025007> (recessive); eIF4E1<S099905> (recessive); eIF4E1<S100413> (recessive); 8 more
- l(3)S044823: l(3)S044823<S044823> (recessive) PMID:9409831
- mcd: mcd<1602> (recessive) PMID:17248839
- msl-1 (male-specific lethal 1): msl-1<γ269> (male) PMID:8288132; msl-1<γ216> (male) PMID:8288132
- l(3)S091306: l(3)S091306<S091306> (recessive) PMID:9409831
- dom: dom<14> (recessive) PMID:11262242
- Vps60: Vps60<9.2> (cold sensitive) PMID:31412999; Vps60<d08528-f02548> (cold sensitive) PMID:31412999
- l(1)11Eb: l(1)11Eb<7> (recessive) PMID:2499512
- wds: wds<G0251>; wds<j25> (recessive) PMID:4631596; wds<6> (recessive) PMID:2499512; 2 more
- alphaSnap: αSnap<P2> (recessive) PMID:15102912
- pnut: pnut<mut1> PMID:29079679
- l(3)S145709: l(3)S145709<S145709> (recessive) PMID:9409831
- l(3)SG50: l(3)SG50<1> (recessive) PMID:2498166
- l(3)SG45: l(3)SG45<1> (recessive) PMID:2498166
- l(3)R260 (lethal of Roberts 260): l(3)R260<1> (recessive) PMID:825718
- Pdha: Pdha1<G0334>
- l(1)7Ab: l(1)7Ab<6> (recessive) PMID:17246118; l(1)7Ab<7> (recessive) PMID:17246118; l(1)7Ab<22> (recessive) PMID:17246118; 19 more
- Nnk: Nnk<LL05489> PMID:33169670
- l(3)S054507b: l(3)S054507b<S054507b> (recessive) PMID:9409831
- l(1)G0298: l(1)G0298<G0298>
- l(3)S086405: l(3)S086405<S086405> (recessive) PMID:9409831
- l(1)TK109: l(1)TK109<1> (recessive) PMID:1516819
- Spp: Spp<5> (recessive) PMID:15716490; Spp<14> (recessive) PMID:15716490; Spp<7> (recessive) PMID:15716490
- me31B: me31B<Δ2> (recessive) PMID:11546740; me31B<Δ3> (recessive) PMID:11546740; me31B<Δ1> (recessive) PMID:11546740
- E(bx) (Enhancer of bithorax): E(bx)<Nurf301-9> (recessive) PMID:16264191; E(bx)<Nurf301-3> (recessive) PMID:16264191; E(bx)<Nurf301-5> (recessive) PMID:16264191; 5 more
- qrt: qrt<26> (recessive, heat sensitive) PMID:3956864; qrt<1> PMID:3143612; qrt<1> (recessive) PMID:17248839; 3 more
- Gem3: Gem3<e03688> (recessive) PMID:18923150; Gem3<rL562> (recessive) PMID:18923150
- cin: cin<G0142>
- Invadolysin: Invadolysin<1> (recessive) PMID:2498166
- sta: sta<G0448>; sta<2> (recessive) PMID:10022917; sta<G0130>
- Lis-1: Lis-1<unspecified> (recessive) PMID:10498683
- pygo: pyg<unspecified> (recessive) PMID:9136017; pyg<E16> (recessive) PMID:9755209; pyg<2L-14> (recessive) PMID:9136017; 1 more
- Lpt: Lpt<1> PMID:22569554
- l(1)G0143: l(1)G0143<G0143>
- SmD1: SmD1<SH003> (recessive) PMID:18369183
- l(1)1Dc: l(1)1Dc<7> (recessive) PMID:2499512
- peo: peo<2723> PMID:8056304; peo<1527> PMID:26110638; peo<1> PMID:26110638; 1 more
- stck: stck<3R-17> (recessive) PMID:9136017; stck<unspecified> (recessive) PMID:9136017
- gwl (greatwall): gwl<180> PMID:22649080
- usp: usp<3> (recessive) PMID:3928431; usp<GAL4::LBD.hs> (partially, heat sensitive) PMID:11923209; usp<3> (maternal effect) PMID:6479445
- Ankle2: Ankle2<G0222>; Ankle2<IGFP> PMID:31735666; Ankle2<CRIMIC> PMID:31735666
- l(2)45Ai: l(2)45Ai<1> PMID:10732682
- l(3)S027714: l(3)S027714<S027714> (recessive) PMID:10767537; l(3)S027714<S027714> (recessive) PMID:9409831
- uif (uninflatable): uif<1A15> (recessive) PMID:19818339; uif<1> (recessive) PMID:19818339
- Dhps: Dhps<DG05802> PMID:33852845
- VAChT: VAChT<2> (recessive) PMID:10640324
- l(3)S042834a: l(3)S042834a<S042834a> (recessive) PMID:9409831
- Ire1: Ire1<f02170> (recessive) PMID:24098723
- CycE: CycE<05206> (recessive) PMID:9271122; CycE<k05007> PMID:12730292
- l(4)102CDn: l(4)102CDn<3> (recessive); l(4)102CDn<3> (recessive) PMID:4208793; l(4)102CDn<2> (recessive); 3 more
- Mad (Mothers against dpp): Mad<B1> (recessive) PMID:8681796
- Klp61F: Klp61F<07012> (recessive) PMID:18678711
- Upf1: Upf1<26A> PMID:22740637; Upf1<26A> (male) PMID:24429422
- osi: osi<100B> PMID:36266680
- l(4)102CDm: l(4)102CDm<1> (recessive) PMID:4208793; l(4)102CDm<1> (recessive)
- Kr-h1 (Kruppel homolog 1): Kr-h1<7.1> (recessive) PMID:15031105
- l(1)TK223: l(1)TK223<1> (recessive) PMID:1516819
- Upf2: Upf2<25G> PMID:22740637
- dbe: dbe<D102> (recessive) PMID:11359931; dbe<k05428> (recessive) PMID:11359931; dbe<D29> (recessive) PMID:11359931
- l(1)14Ce: l(1)14Ce<4d-2> (recessive) PMID:8244005; l(1)14Ce<4a-47> (recessive) PMID:8244005
- l(3)S002302: l(3)S002302<S008136> (recessive) PMID:9409831; l(3)S002302<S008136> (recessive); l(3)S002302<S012311> (recessive); 1 more
- sls: sls<62Ca-11>; sls<62Ca-3>; sls<62Ca-10>; 15 more
- alc: alc<1> (recessive) PMID:8045382; alc<Ad2> PMID:10732682
- Dlg5: Dlg5<KG00748> PMID:25795662
- CSN5: CSN5<null> (recessive) PMID:12223399; CSN5<N> PMID:11779478
- l(1)dd9: l(1)dd9<1> (recessive) PMID:2499512; l(1)dd9<1> (recessive) PMID:2498166
- eRF1: eRF1<KY7> (recessive) PMID:14573473
- l(2)k08634: l(2)k08634<k08634> PMID:8224829
- RpL5 (Ribosomal protein L5): RpL5<2d1> (recessive) PMID:15520262
- Klc (Kinesin light chain): Klc<unspecified> (recessive) PMID:10545496; Klc<8ex94> (recessive) PMID:9548722
- sotv: sotv<44> PMID:14998928
- Rga (Regena): Rga<03834> (recessive) PMID:15215893
- AGO1: AGO1<k00208> (recessive) PMID:9491068
- l(3)S063218: l(3)S063218<S063218> (recessive)
- Rab11: Rab11<j2D1> (recessive) PMID:8978055
- mirr: mirr<P2> (recessive) PMID:9136934
- l(2)60Da: l(2)60Da<A78> (recessive) PMID:2127581
- Diap1 (Death-associated inhibitor of apoptosis 1): Diap1<S062611> (recessive); Diap1<S030605> (recessive) PMID:9409831
- l(3)S005818: l(3)S005818<S005818> (recessive) PMID:9409831
- Tango11: Tango11<1>; Tango11<2>
- l(1)1Bk: l(1)1Bk<2>; l(1)1Bk<2> (recessive) PMID:2503417
- Ddc: Ddc<k02104> PMID:16122730
- ash2: ash2<18> (recessive) PMID:8889525
- tap (target of Poxn): tap<Gal4> PMID:27385016
- Mi-2: Mi-2<S085401> (recessive) PMID:9409831; Mi-2<S000606> (recessive) PMID:9409831
- loh: loh<1> PMID:23874219; loh<MI02765> PMID:23874219
- Mitf (mitf): Mitf<129> PMID:38776620
- HDAC1: HDAC1<def8> (recessive) PMID:10655219; HDAC1<def24> (recessive) PMID:10655219
- l(2)k09931: l(2)k09931<k09931> (recessive) PMID:9491068
- Eogt: Eogt<Δ7.4> PMID:22158438; Eogt<Δ34.2> PMID:22158438
- exd: exd<EM5> (recessive) PMID:8582279
- l(3)SG31: l(3)SG31<1> (recessive) PMID:2498166
- tok (tolkin): tok<Δ2-41> PMID:17119021; tok<4> (recessive) PMID:8536976; tok<2> (recessive) PMID:8536976; 4 more
- l(2)60Df (lethal (2) 60Df): l(2)60Df<B326> (recessive) PMID:2127581
- SMC3: SMC3<1> PMID:22563761
- babo: babo<7> PMID:10732682; babo<8> PMID:10732682; babo<6> PMID:10732682; 2 more
- smid: smid<C161> (recessive) PMID:9524263
- comt: comt<6> (heat sensitive) PMID:11388412; comt<clp> (recessive) PMID:11388412
- l(3)63Ba: l(3)63Ba<1> (recessive) PMID:1916243
- Rok (Rho kinase): Rok<2> (recessive) PMID:11301004
- l(3)SG60 (lethal (3) SG60): l(3)SG60<1> (recessive) PMID:2498166
- Lim3: Lim3<7> (recessive) PMID:3118145; Lim3<5> (recessive) PMID:3118145; Lim3<3> (recessive) PMID:3118145; 1 more
- Taf9: Taf9<190> PMID:25015288
- l(3)S084307b: l(3)S084307b<S084307b> (recessive) PMID:9409831
- capt: capt<06955> (recessive) PMID:8978055
- Eip63E: Eip63E<81> (recessive)
- l(1)G0145: l(1)G0145<G0145>
- ck: ck<PT14> PMID:22219350; ck<PS10> PMID:22219350; ck<CB16> PMID:22219350; 5 more
- MTF-1: MTF-1<140-1R> PMID:15833915
- Mob4: Mob4<EYΔL3>
- l(1)7Dd: l(1)7Dd<4> (recessive) PMID:2499512
- l(3)S148801a: l(3)S148801a<S148801a> (recessive) PMID:9409831
- dlt: dlt<S059504> (recessive) PMID:10102271; dlt<dre1> PMID:14667407; dlt<N1> PMID:14667407
- how: how<S053606> (recessive); how<S056301> (recessive)
- rtv: rtv<8>
- l(3)S054516: l(3)S054516<S054516> (recessive) PMID:9409831
- l(2)45Aa: l(2)45Aa<1> (recessive) PMID:8045382
- mar: mar<1> (recessive) PMID:9473651; mar<1> (recessive) PMID:2511071
- l(3)S001620a: l(3)S001620a<S001620a> (recessive) PMID:9409831
- l(3)S099504: l(3)S099504<S099504> (recessive)
- Unc-76: Unc-76<G0158> (recessive) PMID:12925768; Unc-76<G0310> (recessive) PMID:12925768; Unc-76<G0360> (recessive) PMID:12925768
- Su(H): Su(H)<attP> PMID:28475577; Su(H)<8> (recessive) PMID:10662650
- Dfd::Ubx: Dfd::Ubx<S6.hs> PMID:1350559; Dfd::Ubx<S4.hs> PMID:1350559
- sesB: sesB<9Ed-6> (recessive) PMID:2499512; sesB<G0247> (recessive)
- Su(var)3-7: Su(var)3-7<P9> (recessive, rescuable maternal effect) PMID:15579693
- oho51: oho51<k21105> PMID:8224829
- l(1)2Bk: l(1)2Bk<1> (recessive) PMID:2499512
- pros: pros<V8> (recessive) PMID:11486507; pros<V1> (recessive) PMID:11486507; pros<S066407> (recessive) PMID:9409831; 2 more
- l(3)S013904: l(3)S013904<S013904> (recessive)
- Grip91: Grip91<1> (recessive) PMID:11124805; Grip91<1> (recessive) PMID:2498166
- Npc1a: Npc1a<94A> (recessive) PMID:16079224
- Atg18a (Autophagy-related 18a): Atg18a<KG03090> (recessive)
- hop (hopscotch): hop<Tum> (heat sensitive) PMID:7729418; hop<2> (dominant) PMID:8314084; hop<air> (recessive) PMID:1907895; 2 more
- Smr (Smrter): Smr<G0361>
- Cul1: Cul1<unspecified> (recessive) PMID:12231629; Cul1<EX> (recessive) PMID:12231629
- l(3)S110915: l(3)S110915<S110915> (recessive)
- l(1)10Ae: l(1)10Ae<16>; l(1)10Ae<4> (recessive) PMID:2499512; l(1)10Ae<9> (recessive); 1 more
- mul (multiple): mul<5>; mul<5> (recessive) PMID:2503417
- Galphaq: Gαq<1370> (recessive) PMID:18448651; Gαq<221c> (recessive) PMID:18448651
- l(1)3Bd: l(1)3Bd<2> (recessive) PMID:4631596; l(1)3Bd<3> (recessive) PMID:4631596
- Bx: Bx<hdp48-1> (male limited) PMID:18689881; Bx<hdp67-2> (male limited) PMID:18689881; Bx<hdp58-1> (male limited) PMID:18689881
- l(3)SG22: l(3)SG22<1> (recessive) PMID:2498166
- RpS10b: RpS10b<G0493>
- Rack1 (Receptor of activated protein kinase C 1): Rack1<EE> (recessive) PMID:17584887; Rack1<EY00128> (recessive) PMID:17584887
- l(2)46Ed: l(2)46Ed<unspecified> PMID:11810242
- L: L<93> (recessive) PMID:17323106
- GPHR: GPHR<k34> PMID:24357227; GPHR<LL03674> PMID:24357227
- Dna2: Dna2<lS> (recessive) PMID:2498166
- BHD: BHD<null> (recessive) PMID:23799055
- l(1)G0115: l(1)G0115<G0115>
- four-play: four-play<1>
- Dhc64C (Dynein heavy chain 64C): Dhc64C<4-19> (recessive) PMID:20111007
